RET-IN-7
Homo sapiens, Probes & Drugs

Targets (5):
- CCDC6 (coiled-coil domain containing 6): cellular pActivity 7.29
- KIF5B (kinesin family member 5B): cellular pActivity 7.66
- KDR (kinase insert domain receptor): cellular pActivity 6.1
- KCNH2 (potassium voltage-gated channel subfamily H member 2): cellular pActivity 5.22
- RET (ret proto-oncogene): inhibitor; biochemical pActivity 9.17
